Organism: Danio rerio
Source: Gene Ontology annotations
Aspect: molecular function
Evidence codes: IBA biological aspect of ancestor; IEA electronic annotation

Genes annotated directly (2):
- kdm1a (lysine demethylase 1a): enables, IEA; IBA
- kdm1b (lysine demethylase 1B): enables, IEA

GO term: FAD-dependent H3K4me/H3K4me3 demethylase activity
Catalysis of the removal of a methyl group from a di- or a monomethyl-lysine residue at position 4 of the histone H3 protein. This is a flavin adenine dinucleotide (FAD)-dependent amine oxidation reaction.
Identifier: GO:0140682
Synonyms: histone H3-di/monomethyl-lysine-4 FAD-dependent demethylase activity
Parent terms: is a oxidoreductase activity, acting on paired donors, with incorporation or reduction of molecular oxygen; is a histone H3K4 demethylase activity
